cell tip
Danio rerio, Gene Ontology annotations

The region at the end of the longest axis of a cylindrical or elongated cell.

Identifier: GO:0051286
Synonyms: cell end
Parent terms: is a cell pole
Child terms with annotated genes: growing cell tip (1)
Aspect: cellular component
Evidence codes: IEA electronic annotation

Genes annotated directly (1):
- cdc42l2 (cell division cycle 42 like 2): located in, IEA

Further genes annotated to more specific terms (1):
- pi4k2a (phosphatidylinositol 4-kinase type 2 alpha)
